Tolcapone
Homo sapiens, DSigDB

Evidence: approved drug, PubChem bioassay activity

Targets (3):
- NR3C1 (nuclear receptor subfamily 3 group C member 1): Potency 34.6654 uM
- NR1H4 (nuclear receptor subfamily 1 group H member 4)
- COMT (catechol-O-methyltransferase)
